mmu-miR-7066-3p
Mus musculus, DIANA-TarBase v9

Targets supported by HITS-CLIP (2):
- F2r (coagulation factor II thrombin receptor)
- Ier3 (immediate early response 3)
